Organism: Homo sapiens
Source: Enrichr library GeDiPNet 2023
Set type: genes associated with a disease
Resource: http://gedipnet.bicnirrh.res.in/

Genes (9):
- GLI2 (GLI family zinc finger 2)
- POU1F1 (POU class 1 homeobox 1)
- LHX4 (LIM homeobox 4)
- PROP1 (PROP paired-like homeobox 1)
- HESX1 (HESX homeobox 1)
- ACBD6 (acyl-CoA binding domain containing 6)
- LHX3 (LIM homeobox 3)
- OTX2 (orthodenticle homeobox 2)
- FOXA2 (forkhead box A2)

Gene list: Pituitary Hormone Deficiency
